Organism: Homo sapiens
Source: ChEA3 tissue library, endocrine glands
Content: genes co-expressed with the factor in samples of this tissue

Co-expressed genes (300):
PPDPF, ZNF428, KDELR1, SYCE1L, RTN4R, PPP1R11, NFKBIL1, EMD, COXFA4L2, DLX3, ZNF865, DNLZ, CD164L2, RSPO4, IRX2-DT, CHMP2A, SF3A2, ENTPD2, COX4I2, TRIR, AP1M2, UBE2QL1, LCN6, DDAH2, HCFC1R1,
RASD2, CCDC97, DAPL1, RP11-848P1.7, S100A1, PRKCSH, CTXN1, NENF, SMIM29, IGFALS, ENKD1, UBALD2, CDC42EP1, RAB25, SH2B2, CPTP, CXCL17, SSBP4, ABHD14B, HCN4, OR7E28P, SART1, ABHD12, SIX5, RP11-302F12.1,
RPL14, GJB3, F8A1, VWA1, PDLIM4, AGPAT2, AIP, ZNF358, TNFSF12-TNFSF13, BCL7C, ZNF575, DRAP1, SLC10A3, IGFBP6, GTF2F1, FIZ1, RALY, CDK2AP2, ARRDC1, XXCOS-LUCA11.5, VASN, HRAS, CCM2, RNF224, S100A5,
CRIP2, ZNF524, ZBTB42, HIGD1B, NKX2-8, S100A13, FBL, INHBB, EIF4EBP3, RAB11B, MZT2B, PSMC1P5, TMEM240, LOC401913, PPARD, MTND4LP1, STX8, CITED1, PFDN6, REN, GNB2, DMP1, FOXP4, ABHD14A, TRBV7-1,
CAPNS1, SUPT5H, BBC3, TPPP3, S100A6, RPL24, UBE2Q1, RPIA, MIIP, TIMP1, CNKSR1, CNN2, PRSS8, CHI3L2, TRAPPC3, LSR, TICAM1, PLEKHA4, CCDC28A, B3GALT6, CCL17, CDC42EP5, RING1, PCGF2, TCF15,
BTF3, GNL1, CCDC22, TMEM238, NHERF2, C1QL1, CLDN3, SEMA3F, MED16, ZNF784, FAM171A2, MFSD6L, AC072052.7, ERFE, TMT1B, METRNL, ERP27, INPP5K, DYNC2I2, ANKRD65, AC012314.1, AC012314.2, AC012314.3, AC012314.4, AC012314.5,
AC012314.6, CENPB, TMEM141, HNRNPUL2, LASP1, EIF3K, NACC1, SERTAD3, OBP2B, CLDN9, TMEM54, P3H3, LKAAEAR1, TNFSF12, WFDC2, RTN4RL2, RASSF7, SSH3, RPL38, FBRSL1, CHPF, SYF2, MZT2A, S100A4, OR51E1,
CCHCR1, ARL8A, GGT1, GIPC1, ZNF768, CLIP3, ECI1, MARCKSL1, UBTD1, EFEMP2, TUBG2, HIRIP3, NOL7, ORMDL3, ETV4, GARIN5A, LHPP, SIGIRR, KRTCAP2, IGSF8, FAM86C2P, SFTA2, CLIC3, SCX, SLC75A1,
COPRS, UBE2E1, CYBA, RAMP2, EMC10, ELFN1, PPM1G, CAMTA2, CTDNEP1, DLGAP4, C1QTNF5, AGPAT1, FBXO46, CCDC85B, NUDT8, LAD1, METTL26, CD151, ADAM15, SOX18, RPS28P7, NPC2, IFT43, NAB2, FBXL16,
CRYGN, PIGQ, GRINA, SMPD2, EVA1A, MACROD1, BAX, CORO1B, FAM89B, MOB2, DNASE2, RPS4X, UQCRB, SIRT6, COX4I1, NRGN, VAMP8, MXRA8, MCUB, FOXS1, GPKOW, PAXX, CAMSAP3, LGALS3, ABHD17A,
SPRYD3, PPM1J, PLRG1, RPL36AL, RPL8, USP4, EFHD1, DPP7, PRKAR1B, PDAP1, ESPNL, SORBS3, CLDN2, KRT18, UBE2M, HSF1, GIT1, TMEM98, AXIN1, ABHD16B, GGTLC2, TMED9, LDB1, MUC1, ASCC2,
CITED4, RPL30, RP11-216M21.4, FBRS, NUDT14, PCDHGC3, KLK10, KIF22, VPS4A, TMPRSS6, CHMP6, BACC1, IMP4, SLC25A38, CASKIN2, RP11-345J4.6, TUT1, TMEM125, FKBP8, RPL36A, HEY2, RPS28, TAF6, CA11, PRR14

Transcription factor: ZNF579 (zinc finger protein 579)
